PMC3145607__F6
Homo sapiens, Harmonizome dataset PFOCR Pathway Figure Associations 2024

Ingenuity Pathway Analysis (IPA) on genes modulated by BaP in S-enriched MCF-7 cell cultures (Pathway Figure Optical Character Recognition, )

Study: PMC3145607
Link: https://pfocr.wikipathways.org/figures/PMC3145607__F6.html
Set type: pathway
Association: protein-pathway associations extracted from figures in published literature
Measurement: association by literature curation

Genes (25):
ACO1, AKAP13, ARHGAP18, ATF3, ATP1A3, ATXN1, BTG2, BTG3, CTNND2, E2F7, FTL, GCLC, GDF1, GNAS, INPP5D, JUN, MAFF, MAP2, NDUFA11, NFE2L2, PDZD2, PKP4, S100P, SH3RF1, UGT1A6
